KAT6B (Homo sapiens): relations recorded in curated interaction databases

KAT6B interacts with ASXL2 (BioGRID) [PMID 24981860]; ATN1 (IntAct/BioGRID/HPRD) [PMID 16713569]; BRD1 (IntAct/BioGRID) [PMID 24981860, 31753913, 33961781]; BRPF1 (BioGRID) [PMID 24981860]; BRPF3 (BioGRID) [PMID 24981860, 31753913]; CKMT1A (IntAct/BioGRID) [PMID 30021884]; CKMT1B (IntAct/BioGRID) [PMID 30021884]; CNBP (BioGRID) [PMID 24981860]; ESR2 (BioGRID) [PMID 29509190]; H2BC17 (BioGRID) [PMID 24981860]; H2BC21 (BioGRID) [PMID 35271311]; H2BC9 (IntAct/BioGRID) [PMID 30021884]; H3-4 (BioGRID) [PMID 23063713]; HNRNPL (BioGRID) [PMID 28611215]; HNRNPU (IntAct) [PMID 30021884]; ING4 (IntAct/BioGRID) [PMID 24981860]; ING5 (IntAct/BioGRID) [PMID 16387653, 24981860, 33961781]; JADE1 (BioGRID) [PMID 24981860]; JADE2 (BioGRID) [PMID 24981860]; JADE3 (BioGRID) [PMID 24981860]; KAT6A (BioGRID) [PMID 24981860]; KAT7 (BioGRID) [PMID 24981860]; MEAF6 (IntAct/BioGRID) [PMID 24981860, 28514442, 33961781]; RUNX1 (BioGRID/HPRD) [PMID 11965546]; RUNX2 (BioGRID/HPRD) [PMID 11965546].
KAT6B interacts with SGO1 (IntAct/BioGRID) [PMID 26496610]; SNIP1 (BioGRID) [PMID 30404004]; UBE2I (BioGRID) [PMID 15561718]; USP7 (IntAct) [PMID 35044719]; VIRMA (BioGRID) [PMID 29507755].
KAT6B is in a complex with BRD1 (IntAct/CORUM) [PMID 14681455, 16387653, 18794358]; BRPF1 (IntAct/CORUM) [PMID 14681455, 16387653, 18794358]; BRPF3 (IntAct/CORUM) [PMID 14681455, 16387653, 18794358]; ING5 (IntAct/CORUM) [PMID 14681455, 16387653, 18794358]; KAT6A (CORUM) [PMID 16387653]; MEAF6 (IntAct/CORUM) [PMID 14681455, 16387653, 18794358].